immunodeficiency 105
Homo sapiens, GenCC gene-disease validity submissions

Identifier: MONDO:0800104

Genes (1):
- PTPRC (protein tyrosine phosphatase receptor type C): strong (autosomal recessive, PanelApp Australia) PMID:10700239 PMID:11145714
